# INULIN

Organism: Homo sapiens
Source: DSigDB
Evidence: text mining of abstracts

Genes named with it (18):
- IRF6 (interferon regulatory factor 6): PMID 24381223, 24080658, 22264499, 24039030, 24549946
- TLR4 (toll like receptor 4): PMID 22038771, 23137694, 23137694, 24039030, 24549946
- ALB (albumin): PMID 22395115, 21147841, 24203494, 23877710, 22268784, 23223226
- LCN2 (lipocalin 2): PMID 24417647, 24732082, 20460939, 24551041, 24551041
- HBB (hemoglobin subunit beta): PMID 22811357, 22440105, 24130341, 24598266, 22582294, 24338823
- IL10 (interleukin 10): PMID 21887407, 22524476, 24465697, 24381223, 24332524, 23820222
- RAPGEF5 (Rap guanine nucleotide exchange factor 5): PMID 19806425, 22499586, 22968331, 20416999, 24064326, 23254901
- SLC7A1 (solute carrier family 7 member 1): PMID 22447699, 23225440, 23641355, 21800874, 22552935, 23866930
- LYZ (lysozyme): PMID 23712374, 23707467, 20371294, 24602675, 24676763
- PRDX2 (peroxiredoxin 2): PMID 23199239, 23264576, 21606925, 20679207, 21423604
- AQP2 (aquaporin 2): PMID 22503765, 22503765, 22503765, 23183129, 23183129, 22031848
- CDT1 (chromatin licensing and DNA replication factor 1): PMID 20458752, 20421331, 20421331, 24560744, 24560744, 24560744
- RNASEH2A (ribonuclease H2 subunit A): PMID 24251113, 22417506, 24358142, 24132574, 21788759, 21593649
- INS (insulin): PMID 20204256, 22966077, 20880290, 25079465, 23350546, 21115020
- CST3 (cystatin C): PMID 21462304, 21861242, 22555478, 24655951, 22008011, 24080596
- DIANPH: PMID 21147841, 24203494, 23357942, 22879032, 20627935, 23852470
- OCLN (occludin): PMID 21715350, 20458752, 23318995, 21415414, 23064762, 21474650
- IL6 (interleukin 6): PMID 23346083, 22451664, 24132574, 21887407, 23137694, 24465697
